Relations of Homo sapiens MYOF in curated interaction databases, through Pathway Commons

MYOF interacts with AGR2 (BioGRID) [PMID 30575818]; AHCY (IntAct) [PMID 28877994]; ANLN (BioGRID) [PMID 31586073]; ATG16L1 (BioGRID) [PMID 37689310]; ATP1A1 (BioGRID) [PMID 35681168]; ATP6V1A (IntAct) [PMID 21674799]; ATP6V1B1 (BioGRID) [PMID 21674799]; B3GAT1 (BioGRID) [PMID 34079125]; BAG6 (IntAct/BioGRID) [PMID 26496610]; BMI1 (IntAct) [PMID 34316702]; BRAF (BioGRID) [PMID 27034005]; BTN2A1 (BioGRID) [PMID 33961781]; CD9 (IntAct) [PMID 26686862]; CDC42 (BioGRID) [PMID 31871319]; CDK2 (BioGRID) [PMID 21319273]; CEBPD (IntAct/BioGRID) [PMID 30833792]; CFTR (IntAct) [PMID 29924966]; CGAS (BioGRID) [PMID 30471916]; CHMP4C (BioGRID) [PMID 31586073]; CST1 (BioGRID) [PMID 36369321]; CTBP1 (IntAct) [PMID 31041561]; CTTN (IntAct) [PMID 28877994]; CYB561A3 (BioGRID) [PMID 23146885]; CYLD (BioGRID) [PMID 31067453]; EHD2 (BioGRID) [PMID 28745314].
MYOF interacts with EMC1 (BioGRID) [PMID 27342126]; EMC2 (BioGRID) [PMID 27342126]; ESR1 (IntAct/BioGRID) [PMID 31527615]; EZH2 (BioGRID) [PMID 36517590]; FAM24B (BioGRID) [PMID 33961781]; GBF1 (BioGRID) [PMID 31519766]; GOLT1B (IntAct/BioGRID) [PMID 26496610]; GSK3B (BioGRID) [PMID 30711629]; HSPA1A (BioGRID) [PMID 32687490]; HSPA1B (BioGRID) [PMID 32687490]; HSPA5 (BioGRID) [PMID 36042349]; HSPA7 (BioGRID) [PMID 32687490]; HSPA8 (BioGRID) [PMID 27684187, 32687490]; ILF2 (BioGRID) [PMID 22939629]; ISG15 (BioGRID) [PMID 16009940, 33024031]; KCNE3 (BioGRID) [PMID 33961781]; KIAA1549 (BioGRID) [PMID 27034005]; LAMP1 (IntAct/BioGRID) [PMID 29568061]; LGALS3BP (IntAct/BioGRID) [PMID 26496610]; LRRC31 (BioGRID) [PMID 33005030]; MAP3K1 (BioGRID) [PMID 36736316]; MATR3 (BioGRID) [PMID 22939629]; MMGT1 (BioGRID) [PMID 27342126]; MOB3C (BioGRID) [PMID 37536630]; NAPA (IntAct) [PMID 28877994].
MYOF interacts with NAPG (IntAct) [PMID 28877994]; NBR1 (BioGRID) [PMID 33545068]; NCAPD3 (IntAct) [PMID 29028794]; NPC1 (BioGRID) [PMID 33144569]; NUPR1 (BioGRID) [PMID 32780723]; ONECUT1 (BIND) [PMID 14988562]; OPRD1 (BioGRID) [PMID 28388416]; PARP1 (BioGRID) [PMID 35013556]; PCDHB3 (BioGRID) [PMID 33961781]; PHGDH (IntAct) [PMID 28877994]; PHLPP1 (BioGRID) [PMID 33397691]; PIGH (BioGRID) [PMID 33961781]; PLEKHA7 (IntAct) [PMID 28877994]; PTEN (BioGRID) [PMID 26561776]; RAB5C (IntAct/BioGRID) [PMID 26496610]; RAB7A (IntAct/BioGRID) [PMID 26496610]; RAC1 (BioGRID) [PMID 31871319]; RAC2 (BioGRID) [PMID 31871319]; RAC3 (BioGRID) [PMID 31871319]; RELT (BioGRID) [PMID 33961781]; RHOA (BioGRID) [PMID 31871319]; RHOB (BioGRID) [PMID 31871319]; RHOC (BioGRID) [PMID 31871319]; RHOD (BioGRID) [PMID 31871319]; RHOF (BioGRID) [PMID 31871319].
MYOF interacts with RHOG (BioGRID) [PMID 31871319]; RHOH (BioGRID) [PMID 31871319]; RHOJ (BioGRID) [PMID 31871319]; RHOQ (BioGRID) [PMID 31871319]; RHOU (BioGRID) [PMID 31871319]; RHOV (BioGRID) [PMID 31871319]; RIPOR2 (BioGRID) [PMID 24687993]; RND1 (BioGRID) [PMID 31871319]; RND2 (BioGRID) [PMID 31871319]; RNF11 (BioGRID) [PMID 31985874]; RPA1 (BioGRID) [PMID 24332808]; RPA2 (BioGRID) [PMID 24332808]; RPA3 (BioGRID) [PMID 24332808]; RPN1 (IntAct) [PMID 28877994]; RPRD1B (IntAct) [PMID 28877994]; RPSA (IntAct) [PMID 28877994]; RRBP1 (IntAct) [PMID 28877994]; RSPRY1 (IntAct) [PMID 28877994]; RYBP (IntAct/BioGRID) [PMID 34316702]; SAFB (IntAct) [PMID 28877994]; SAMD1 (IntAct/BioGRID) [PMID 26496610]; SCARB2 (IntAct/BioGRID) [PMID 26496610]; SDC4 (IntAct) [PMID 28877994]; SEC13 (IntAct) [PMID 28877994]; SEC23A (IntAct) [PMID 28877994].
MYOF interacts with SEC23B (IntAct) [PMID 28877994]; SEC24C (IntAct) [PMID 28877994]; SEH1L (IntAct) [PMID 28877994]; SEMA7A (IntAct) [PMID 28877994]; SEPHS1 (IntAct) [PMID 28877994]; SEPTIN2 (IntAct) [PMID 28877994]; SEPTIN7 (IntAct) [PMID 28877994]; SERINC2 (BioGRID) [PMID 33961781]; SERPINH1 (IntAct) [PMID 28877994]; SET (IntAct) [PMID 28877994]; SETD1A (IntAct) [PMID 28877994]; SF1 (IntAct) [PMID 28877994]; SFPQ (IntAct) [PMID 28877994]; SGF29 (IntAct) [PMID 28877994]; SGTA (IntAct) [PMID 28877994]; SH3GL1 (IntAct) [PMID 28877994]; SH3KBP1 (IntAct) [PMID 28877994]; SHKBP1 (IntAct) [PMID 28877994]; SIPA1L3 (IntAct) [PMID 28877994]; SLBP (IntAct) [PMID 28877994]; SMC3 (BioGRID) [PMID 31010829]; SMN1 (IntAct) [PMID 28877994]; SMN2 (IntAct) [PMID 28877994]; SMTN (IntAct) [PMID 28877994]; SNRNP70 (IntAct) [PMID 28877994].
MYOF interacts with SNW1 (IntAct) [PMID 28877994]; SNX9 (IntAct) [PMID 28877994]; SORBS1 (IntAct) [PMID 28877994]; SORBS2 (IntAct) [PMID 28877994]; SPINT1 (IntAct) [PMID 28877994]; SPRY4 (BioGRID) [PMID 33961781]; SPTAN1 (IntAct) [PMID 28877994]; SPTBN1 (IntAct) [PMID 28877994]; SQSTM1 (IntAct) [PMID 28877994]; SRC (IntAct) [PMID 28877994]; SRRM2 (IntAct) [PMID 28877994]; SRRT (IntAct) [PMID 28877994]; SSR1 (IntAct) [PMID 28877994]; STAT3 (BioGRID) [PMID 28745314]; STAU1 (BioGRID) [PMID 36232890]; STOML2 (IntAct) [PMID 28877994]; STON2 (IntAct) [PMID 28877994]; TES (BioGRID) [PMID 28378594]; TGFBR2 (BioGRID) [PMID 33961781]; TGOLN2 (BioGRID) [PMID 35696571]; TMEM63B (IntAct/BioGRID) [PMID 26496610]; TOP3B (BioGRID) [PMID 35748872]; TRIM25 (BioGRID) [PMID 29117863]; TRIM37 (BioGRID) [PMID 33194618]; TRIM67 (BioGRID) [PMID 36215168].
MYOF interacts with UBC (IntAct) [PMID 26496610]; VDAC1 (BioGRID) [PMID 31536960]; VDAC2 (BioGRID) [PMID 31536960]; VIRMA (BioGRID) [PMID 29507755]; XRCC3 (IntAct/BioGRID) [PMID 26496610]; YWHAZ (IntAct) [PMID 15161933]; ZBTB18 (IntAct) [PMID 35800763]; ZDHHC5 (IntAct) [PMID 31402609].